positive regulation of peptidyl-tyrosine phosphorylation (GO:0050731)
Gallus gallus, miEAA, GO Annotations indirect mature

microRNAs (1):
gga-miR-146b-3p
